# IV, left, lateral hemisphere

Organism: Homo sapiens
Source: Harmonizome dataset Allen Brain Atlas Adult Human Brain Tissue Gene Expression Profiles
Set type: tissue
Association: gene-tissue associations by differential expression of gene across tissues
Measurement: gene expression by microarray

High expression (1644):
TFAM, ALG10B, HSD17B11, YEATS4, RPL18, ZDHHC13, HEATR3, EIF1AX, FBXO4, ZRANB2, RPL13, ZNF439, CYB5R4, TUBE1, SLC33A1, SS18L2, RPS7, CASP12, TMEM161B, CHIC2, RPS8, USP15, ENPP3, ZIK1, RNF146,
CPSF6, MALT1, ING3, SVBP, CASP3, DEK, NT5C3A, CASP8AP2, RPL4, HNRNPA3P1, CCT8, TOP1, RPL6, OSER1, ZNF830, POLE3, OBI1, FAM135A, RIPPLY2, ZUP1, DDX47, METTL14, FBXO5, ATF1, TRIM55,
SYT14, SPOP, MED30, RSBN1L, COMMD3, SRSF11, LINC00526, SYNCRIP, PUM2, CDK8, ZNF200, PURG, AEBP2, ARMC8, IGBP1, MED23, CCDC59, MFAP3, RPL36AL, HSD17B13, SRSF10, HNRNPA3, TDRD6, RANBP1, SPATA9,
ASB8, RFESD, CCDC144NL, MAGOHB, SMU1, ANAPC16, SASS6, NAB1, ADAM22, GRIA4, EXOG, PHAX, TPRKB, SNIP1, BCCIP, PCGF6, EAPP, USP1, EEF1AKMT2, FBXL5, RFXAP, EPC1, PSG3, MBIP, AFG2A,
LOC441728, RAB28, ZNF670, CHD1, KCND2, RBM7, DESI2, NRIP1, SEC22A, ZBTB41, POLN, ANAPC10, DMC1, STPG4, ZNF599, RPL35A, DEPDC1, CGRRF1, LOC648771, SOCS5, VPS54, BCL2L15, H4C1, TRMT11, FCHO2,
YY2, CUL3, RIC1, TUBGCP3, SEPTIN7P9, ELP4, ZNF546, NUP42, ZBTB11, VAMP4, MCPH1, EIF3E, RNF103, H3-3B, CCDC117, MPZL3, NARS2, RSBN1, DPH6, H3-3A, GABRA6, GPR180, ZNF267, ESCO1, ZDHHC21,
ZNF582, PRRC1, ZBTB14, SLAIN2, APPL1, BTBD3, RIOK2, NPAT, MBTPS2, COG6, PMS2P10, EXOSC9, KDM6A, RPL11, THAP1, SLC25A27, EIF4B, IFNE, MCU, ZNF644, ERP44, INTS6, ANKRD12, MORC3, VPS37A,
H4C5, TRA2B, PPP1CC, PPHLN1, ABT1, FAM27E5, ZNF175, ZNF302, ADAM9, LMBRD1, LIN7C, NOL11, SNRK, MLLT10, NR1D2, H3C13, NUP58, CSNK1A1, LEO1, RPS3, RBM26, EPB41L4A-AS1, METTL24, ABCD2, FBXO25,
ZFY, GPATCH1, LOC729222, RPL13AP20, POLR1D, NUDCD1, CKMT1B, ASNSD1, TBC1D23, PCF11, LINC00115, SCLT1, SENP1, FGF5, TAF2, NRG4, PHIP, VPS26A, XRN1, PSIP1, THAP2, ERCC6L2-AS1, ZNF140, KCTD6, PDIK1L,
HAUS3, DGKE, NKAPD1, PRPF38B, RPS11, LINC00667, RBM27, GNRH1, RPL15, MED6, MED13, CCNG2, RBM15, TXNDC16, DIPK2A, POFUT3, RPL3P2, PABIR1, FBXO22, ELF2, EXOSC7, RPL10L, GABPB1, LINC01560, PTEN,
LAMC2, ZNF660, BCLAF1, PRO2012, METAP2, ZNF280D, ERGIC2, CNOT6L, DDHD1, KDM1A, CEP85L, C5orf24, MIER1, SREK1IP1, HECTD1, AMDHD1, H3Y1, DNASE1, ZHX1, ZNF180, RNF5, MATCAP2, RPL7A, RMND5A, AQR,
ZNF45, MFAP1, NUP153, RPL34, TMEM62, THUMPD2, RALGAPB, SMCP, C11orf58, NPM1P39, PLAG1, DCAF8L2, PDE12, STAM, ZNF776, SENP7, KLRA1P, MMADHC, ZFC3H1, ZFX, LOC100128174, RFC3, USP34, ANKRA2, IBSP,
ZNF451, PARG, NEMP1, HNRNPK, MICA, KLHL28, TRAPPC2, PER3, MON2, ARL5A, SMC3, SEPHS1P1, WDR70, BMS1, RBMX2, RALGAPA1, LOC649294, BORA, ZNF354B, JMJD1C, GEMIN2, RRN3, SELENOK, ZNF639, MRPS5,
DDX31, SNW1, LOC100131289, ZSCAN31, MARCHF7, GPR137C, RBM17, PIGA, STAG2, PALB2, CDC26, LYST, GKAP1, LSM7, PRPSAP2, FKBP7, PAQR3, ZFAND1, KRIT1, CD2AP, NUP54, HDDC2, MTO1, METTL18, ZNF90,
CCDC107, ARL5B, POLR3F, SF3B1, ZNF292, EIF2A, RPIA, SEC24B, PUS7L, KIF20B, TFB1M, LCLAT1, LINS1, TIAL1, TTC33, SETD2, NUP160, PDK1, DDIT4, IQCC, ZDHHC17, ATRX, FSAF1, RSL24D1, PRIMPOL,
PRPF38A, EMSY, AFTPH, SLC35B3, ZCCHC4, MYNN, ZNF441, LRIF1, ABHD10, RC3H1, ZNF484, ERCC5, UTP18, NGDN, CARMIL1, CFAP299, SHLD1, SUSD6, RPL10P1, H4C3, CDK13, NOP53, EXOSC8, WAC, RPL10,
RSF1, TNF, CRY1, TGS1, ING2, PCDHA8, LOC100287430, NAA16, POLR2B, FEM1C, TARDBP, CRYZL1, SLC25A43, NFIA, XPA, KIN, ARID2, SCAND3, TADA2A, ZBTB38, NR2C1, BANK1, TAF5, PPIG, TMEM39A,
RHOXF1, PRPF39, GTF3C4, H1-2, TOP1P2, LOC256374, ADPRM, VPS45, RWDD4, MIER3, TCP10L, NRF1, HTR5A, FAM221A, PRKRA, ZNF655, ATAD2B, FAM13A, PAFAH1B3, RYK, ZNF518A, MRPL39, ZC3H7A, ZNF699, ALX3,
RPS15, FANCM, BAG5, ANKRD39, ZC3H11A, ZBED8, AFF4, BTF3P11, CUZD1, HDX, LOC440311, DCP2, GUCA2B, SNX14, YAE1, ZFP30, PLRG1, ADD3, NFYC-AS1, LOC730268, MAPK6, ERRFI1, HNRNPH1, TFB2M, ARID4B,
GNPDA2, ANKRD36C, ERI1, PPA1, TOPORS, EED, ZNF32, SLC38A9, PRH1, AHCTF1, GIN1, RPAP2, MIR4453HG, PIKFYVE, WDR20, ZNF248, POLR3GL, XPNPEP1, SLF1, GLMN, CTCF, KPNA5, TSLIG3B, WDFY3, SPESP1,
MAIP1, ZNF207, MPP7, RBM39, PHF3, TNFSF4, C2CD5, EEF1D, WHAMMP3, BUB1B, SHPRH, ZNF678, RBM4, ZMYM6, ATP11B, GPHRB, TBP, ZSCAN16, CHN2, RNF138, DRG1, SPIN3, RPS5, LYSMD3, PCMTD1,
ZNF501, SNX15, NKTR, ZNF567, CBLL1, ATAD5, API5, FAM184A, USP44, HSPA14, CSTF2, PNISR, PIGH, FMR1, NR3C1, SYCP2L, UHRF2, ALG10, SRSF9, GPX7, RPL21, FRMD6, MICB, ARIH1, SLC26A5,
LOC100289026, NBPF11, PPP4R3B, PSD3, SMAD4, TIA1, SLC2A3P1, ASPH, ST7-OT3, EDF1, RPA1, PARGP1, PPARG, CCDC18, ZW10, TENT4B, ZNF781, UBN2, NUP205, ZCCHC9, UBXN1, KIF1B, GINS1, PIK3C3, MRFAP1L1,
C5orf46, PPP4R3A, TTC17, DRAM2, ZNF543, CEP78, FIGNL1, ZNF507, MICU3, PROCR, ORC5, LTBP3, RPL5, GSTA4, TMCO1, LIPJ, KBTBD3, CCDC12, XPO4, CNEP1R1, PRSS38, ZNF564, LSM6, SS18L1, DENND4A,
BCL6, ABHD6, EIF2B4, CCNL1, GNPAT, GRPEL2, KCNRG, ZDHHC2, GOLT1B, BAZ2B, VCPKMT, TIMM9, JADE1, RNF168, CREB1, PPM1D, WTAP, FAM24B, ORC4, CPEB4, MAP3K1, PAXX, H1-4, HACD1, ZNF197,
RFX7, PLPP6, H3P6, BBS10, CDKN1B, FANCB, CCNT2, HERC2P4, HYCC2, PCM1, ZMYM1, LIN9, SLC35F3, CSPP1, CD46, ETAA1, SAAL1, KLHL8, UBA6, MTPAP, KCNJ3, DIS3, PPWD1, TGDS, NMD3,
OXSR1, BRWD1, C9orf72, ZSCAN21, PAN3, ERCC3, PRRC2C, RAMAC, HNRNPM, ARHGAP29, PWWP2A, G2E3, DSCC1, ATF7IP, MIX23, GPN3, SLC35A3, RPL17, PDS5A, MRM2, CEP44, B3GALNT2, CCT2, FBXW11, SRFBP1,
SEC24A, PIAS1, CYP39A1, RPS24, ZNF57, OXA1L, H2BC18, UTP14C, DENND4C, CHD9, BRWD3, CSGALNACT2, SMPDL3A, POP7, MYRFL, ZNF14, PURA, AASDH, HDAC2, XKR8, ANP32E, RPS21, PRKAB2, SUMO4, AGL,
HBS1L, IREB2, THAP12, MTRES1, LOC401805, CEP152, SPEN-AS1, ZNF182, ZSWIM1, ZNF680, RCOR3, SUPT16H, HAT1, GMNN, MED13L, WDR33, C18orf15, DNAAF2, DCP1B, MKS1, LSM8, HIPK1, RNF148, ZNF770, SESN1,
PANK3, PAIP2, NOSIP, NCK1, DTWD2, CCDC144A, RLF, GGNBP2, CREBZF, GLCE, SCAF8, CWF19L2, CUL4B, NFKBIA, LTA4H, JAK2, FLJ37201, REV1, DENND6A, PAPOLB, LOC646870, ULBP2, NOA1, SNRPN, C8orf76,
MAF, MPHOSPH9, MSANTD2, THOC3, ABHD13, KLHL9, PSMD6, GLRX, JAML, RPS6KB1, TCAM1P, USP47, OXSM, LHFPL6, ANKRD18B, PHF20L1, ARL17A, LURAP1L, SNRPD1, PIGU, KIF25, GINS2, ZNF112, DDHD2, HOOK1,
ZNF430, TFDP1, MNS1, HNRNPU, DRAP1, KATNBL1, NAPRT, TET1, LEMD3, YIPF7, HNRNPH3, DOP1A, CAPN7, MZT1, NOL12, LIMA1, CCDC89, MYEF2, RIMS2, ARRDC3, CNOT2, LOC100131510, KIAA1586, ZNF681, MRPL53,
PANK1, FAM76B, ZCCHC7, LCOR, PSMA1, ZNF540, DANCR, EPB41L5, TDP2, ZNF148, CERKL, PRC1, ZRANB1, ZNF382, H3C3, RASA2, EIF3D, SNHG29, FBXO48, SCN2A, USP33, U2SURP, DNM3, TMSB15B, H3-5,
NBEAL1, RABGAP1L, LRBA, PHF20, RBBP6, RPL22L1, ZNF121, TCAIM, COQ10B, ING4, AGO3, ANP32A, SLC25A17, NBPF15, MTMR7, PARP2, CEP192, CFAP97, CA4, FKBP3, CPLANE1, ZNF304, NUP88, ZNF800, GIT2,
RPP21, PRIM2, PIN4, LRCH3, HNRNPLL, CCDC138, PRPF18, SMC6, AUP1, PARK7, LOC100130700, BPTF, ALDH1L2, ZNF654, KCNK10, ZNF514, USP3, SDHAF1, WDR11, MOGAT2, MPLKIP, USP32P2, ZNF383, MCM6, MREG,
ARSK, RPL22, ZBTB34, CXXC5, SNHG28, TBC1D20, ARNT, LRRC40, BLMH, QSER1, RB1, CNTLN, POC5, RNF34, ZNF566, TRAPPC2B, RABGGTB, PGCKA1, MBD4, CDKN2C, PUM3, APMAP, MGAT2, TDG, TRPM7,
ARF6, ZNF879, TAS2R4, SFMBT1, RBMX, ZFPM2, SERBP1, LINC00467, HNRNPDL, ELK4, FGF20, RMI1, GDAP2, ZNF669, PAXIP1, RBL2, MGAT4A, LSM5, ZXDB, LOC389765, PLK5, PPIH, OSGIN2, METTL13, CAMK4,
SRRM1, ARFGAP3, GALNT4, DUSP12, COX18, CA3, ATOSA, PCNA, SRSF3, EEF1G, UBAC2, SHCBP1, PRSS55, KDM5B, ABHD14A, VTA1, KRT34, ZNF227, RIOK1, TVP23C, ZNF844, VIRMA, PTGR3, RNF111, CGGBP1,
REL, RUMY4, ZNF300, FOXN2, RAPGEF6, OR2G6, NSD3, DUSP11, SUMO2, ZNF33A, PPFIA1, LOC554206, DUSP10, SUGT1P3, CWF19L1, SIRT1, MINDY2, HYMAI, RCHY1, USP37, KCNK1, HEXIM2, EPC2, RINT1, KHDC4,
AGPS, KBTBD7, H3C8, TXNL4B, PLA2R1, NEMF, ASB7, LOC389831, HSF2, CPLX4, HNRNPA1L2, TXNDC12, RPP38, LXN, SLC9D1, SGCZ, RBAK, FAM218A, FBXO3, AIP, TMEM128, KCTD3, EDEM2, INO80C, TRAPPC11,
LUC7L2, COL28A1, H2AC25, PHB2, NAA15, RAD23B, CCDC186, MRPS31, GPR19, USPL1, GALNT7, LOC493754, BMS1P1, LNPEP, VPS13C, CHD1L, LOC100287497, MRS2, PMS1, HCG4, LSM1, ZNF496, PI4K2B, CT45A3, MRGPRF,
SLC10A5, RMND1, STK38, ZNF607, ALG6, NUP43, ALG2, RHPN2, CNOT6, ZNF28, JTB, ANKHD1, FSTL5, ELOA, KDM4C, CTNNB1, ZNF761, SNRPB, CWC22, ACAP2, XRN2, MARK3, LOC653513, TRMT1L, FBXW2,
BTBD7, ZNF22, XRRA1, TMCC1, COIL, GTF2A2, VSIG8, ZNF75D, HNRNPA1, CIAO2B, RIF1, RPS6KA5, SF3A3, UTP3, CSNK1G1, HFM1, PRXL2C, H2BC15, CEP120, SLC16A7, TSPAN1, CCSER1, SMC5, RELCH, SNRNP48,
TYW5, LINC00623, MSH2, PCDHA1, CCDC82, TMPO, KMT2E, PRKAB1, HLTF, TRIM9, C3orf62, ANKRD10, ST18, ASF1A, ACSS2, LOC100289230, ZNF845, ZNF682, LSM2, NHEJ1, KRCC1, ATF4, HPCAL1, ZNF596, SLTM,
THOC2, RFC4, NSMAF, PECR, STAG1, RALGAPA2, FASTKD1, HDAC8, NMRK1, ICE2, RRAGD, GTF2A1, PCMTD2, ATL2, SMIM20, COG2, DET1, TOP2B, CLVS2, ZCCHC8, PKIB, PM20D2, TP53TG3, COPS6, COL13A1,
OSGEPL1, PDCD7, NUP35, DHX32, LARP1B, MBTD1, CIART, CCZ1, VAPA, KHDRBS1, LINC01003, ANKRD13C, PGM2, CIPC, TMEM178A, FAM217A, SMIM8, CNPPD1, LSM14A, EEF1A1P24, FAM185A, KDM7A, CCT7, WAPL, ZNF738,
CARINH, ANGPTL7, ZNF100, CLIP1, DCLRE1C, GABPB1-IT1, PSMD9, MTRF1, DNTTIP1, CENPV, SLC30A7, MITD1, DNAJC3-DT, ZNF583, DDX20, ERCC6L2, APAF1, LINC03124, YTHDC2, TAF7, PYM1, TIGD6, DTYMK, LOC643630, PDE6D,
ZNF519, ZNF765, SIRT4, LOC100132240, EDRF1, RAB40A, ZNF749, ZSCAN9, SYCP2, RPL13AP6, VPS13B, CLK4, RMP64, AMY2A, CDK12, TUBD1, LATS1, KAT5, NKAPP1, CTPS2, MED4, RBM48, SETX, NPM1, MARCHF8,
SRSF1, DDX50, AMBRA1, PPP6R3, NT5C, POLA1, PIK3R3, RAB23, EXOC4, CCZ1B, LRRC58, PARP16, OR8B12, OIP5-AS1, RNF216P1, MRPL58, PTAR1, DHX15, SYT4, CDC23, POLR2H, TRIM33, R3HCC1L, NGLY1, LOC100147773,
SUZ12, PAXBP1, TSC22D3, MTF2, MFF, ZNF222, DDX42, RAF1, EPM2AIP1, TLCD4, NOL10, RNF113A, ETV1, RUFY2, TMEM68, IBTK, THOC1, ZBED8L, EPB41, DONSON, RBM23, CDK4, MTREX, RACK1, GTF2F1,
POU5F2, SEC23IP, WDR89, FBXL3, COQ3, ANO1, ELL3, FBXL4, CRTAM, MCEE, TTK, PRORSD1P, EEF1A1, TMEM9B, DNAH11, EML5, PPIL3, ACBD6, SNAPC1, GPBP1, DEPP1, CCDC171, CLK2, ABHD16A, CST6,
MCTP1, SMAD5, BDP1, SLC16A9, TEKT3, ZNF17, BTD, PDE7A, MTRFR, MRPL32, RESF1, AHI1, RPS19BP1, MALAT1, CACNB4, CRB1, MSMP, SSR2, ERCC4, KATNA1, FARS2, PLD5, XBP1, HNRNPD, FBL,
NTM, TNKS2, COPB1, GAS5, BMI1, HMCES, CENPVL1, GALK1, NBEA, IGIP, CEMIP2, SMG1P1, KLHDC1, PRKAA2, DERL1, LOC285074, C3orf38, GABPA, LINC01205, FZD6, ZNF92, PWP1, RPL7, GMPS, EID3,
ZNF254, TTI2, RPLP0P2, SLITRK4, FEZ2, ZNF638, GNRHR2, STXBP5L, H2BC8, ZNF493, FDXACB1, TAS2R45, RPL13AP5, TBL1XR1, MIR31HG, SLC35A1, AGO2, CNOT4, URI1, POU2F1, TXN2, CRK, NUP107, NSL1, ZP1,
POGLUT2, ZAR1L, PHTF1, HMGN3, LINC02078, MCMBP, TSPAN9, PDLIM1, BRIX1, DOLPP1, SYF2, PAXIP1-DT, YTHDC1, SPTSSA, ZNF492, SCML1, ZC3H6, HAUS1, SUV39H2, LAMC1, SNRNP40, SDHB, ZNF143, KAT7, KBTBD8,
SPDL1, NAAA, APPBP2, SP4, RCOR1, TXNDC15, SUMO1, ABO, CCDC81, TRMT61B, SMG8, NBPF1, DDX5, LOC643441, IMMP2L, H2BC11, ZNF782, SLC15A4, SLC25A30, ZFP82, PKN2, ART3, CDKL4, MTERF2, SPAG1,
RBM12B, C2CD3, TCERG1, POLR3C, RPS4X, LSM14B, ZNF563, RNF166, AKAP9, USP45, PNRC1, RNF115, ZFAND2B, POT1, RGS17, PCDHA11, GALNT3, USP16, ECI1, DDX23, IER3IP1, ZBTB44, SAV1, CA10, ZNF253,
DNAJC12, PCGF3, CEPT1, PDE3B, INO80, PCDHA5, ZSCAN23, MSR1, ATG2B, GCNT1, H3C1, MAPK9, LOC100133299, CNPY1, TARBP1, TDP1, ZNF397, ZKSCAN8P1, MEPCE, CSTF1, RPL14, DUS1L, ZNF662, PTPN4, LOC729409,
MSTN, DHPS, ANKRD28, INTS4P1, ARSG, SMIM19, LY6K, BDKRB1, ZBTB25, NUP98, TBCK, TM9SF2, SKA2, MAPK14, FHIP1A, NCAPG2, MBLAC2, BTAF1, HELLS, ANKDD1A, ZNF709, AGT, ACADSB, MICU2, EDEM3,
TAS2R5, TMLHE, FZD1, ARHGAP4, MRPL45, ZC3HC1, FAM241B, CLP1, PTPN2, TENT4A, SMAD1, CDIPT, EEFSEC, LOC100131943, NEU1, COMMD10, TCF19, QRICH1, ZNF677, USP48, RPS10, KLF9, EIF2S2, GNPNAT1, PHC3,
DCAF13P3, GABRB2, MAGOH, CAPS2, MLX, DPY19L2P4, GPR135, LOC387820, COMMD2, KDM4A, SNAI2, MACROH2A2, ZNF233, SLC66A1, COQ10A, KIF2C, TBCCD1, MRPL22, CAND1, MLH3, GTF3C3, H2AZ1, PRPF4, FBXO8, VWC2,
PPM1H, MRRF, CEP57, MAP4K3, ZNF273, H2BC26, CCNI, PIP4P2, UCHL5, TLL1, SYCP3, COX10, SMARCD2, AGBL3, ZNF410, GMCL1, LINC00473, LOC100130357, ZFP91, MAP3K21, NUBP1, ZNF236, CALML4, ZKSCAN8, PEX13,
CCDC62, HNRNPA1P33, MACF1, ZNF521, B4GALT1, GID8, C15orf61, TMEM106C, ZFP37, SEPHS1, DHX9, MSH6, LUC7L3, UBA2, RNF8, REX1BD, DHX29, E2F6, RPL12, SHOC2, MARCHF5, MLH1, FBXL22, USP28, CCT4,
PPT2, HELQ, ADRM1, SUGT1P1, ARHGAP5, ATP13A3, TSHZ1, TSG101, PCBP1, THUMPD1, SETD5, STYX, ZNF280C, NUP37, BICRAL, ZNF343, PIWIL4, KAT8, FOXN3, INTS10, GTF3C5, CEP170, RAB27A, SMARCAD1, ZNF606,
CYB5A, ZBED5, HNRNPR, TCF15, NREP, KANSL1-AS1, CADPS2, PTBP2, ZNF281, METTL3, TEFM, MTIF3, MMAA, FAM110B, ALYREF, TMEM237, PREB, SNHG8, TENM1, ZNF589, CCDC148, METTL4, KLHDC2, ZBTB35, GALNT13,
UNC13C, SMIM13, LOC728485, LOC114224, MXI1, C20orf203, TRMT112P6, ZNF615, PCDHGB1, BRD10, RALGPS1, MRPS2, CTSF, ZNF876P, HERPUD2, DNMBP, GLB1L3, RBFA, INTS6L
